Organism: Homo sapiens
Source: miEAA, miRBase Seed family mature

microRNAs (3):
- hsa-miR-6738-5p
- hsa-miR-1914-3p
- hsa-miR-5194

microRNA set: GAGGGGU
